Organism: Homo sapiens
Source: ChEA3 tissue library, colon
Content: genes co-expressed with the factor in samples of this tissue

Co-expressed genes (300):
FAM228B, CLN5, CCDC122, HTN1, ZSCAN30, INTU, CYB5R5, KLRD1, MCF2L2, PCDHA4, HNRNPA1P54, KIR3DX1, TTC7B, SSTR2, KYNU, SCD5, ZNF382, TOGARAM2, ADAM32, CCDC144A, PGBD4, CFAP251, OLA1P3, SLC35E3, SHISA9,
KCNB1, ZNF26, FGF13, ZNF562, RP5-1000K24.2, LDHAL6CP, CACNA1A, CFAP74, CYP4F8, SRD5A1, SAG, RP11-307A17.2, MYLK3, GALR1, TCTN1, MTO1, ZKSCAN3, RP11-169L17.3, FAM227A, FAM241A, YWHAQP5, MGAT4C, PKD1L2, WDPCP, KIF6,
TCAF2, CFAP69, NPFFR1, ACBD7, TMEM192, RILPL1, PARP15, USP8, ATXN3, C2orf81, RPS6KA5, SLC1A6, PLEKHD1, MORN3, EFCAB6, LCLAT1, DENND2C, NANOG, ZBTB8B, ASB3, ZNF891, L2HGDH, ZNF37BP, ZC3H11D, ZNF493,
ZNF527, TRMT9B, FTO, KCNA7, MTRFR, SLC7A14, SEC14L6, PLA2G2C, ZDHHC15, AP002962.1, FBXO15, ADGRD2, CSMD3, TMC2, CCDC125, TMEM213, CFAP221, TCF23, WTIP, ORC4, ERVW-1, CCL16, SPTLC3, AP4S1, ZFP42,
CCDC30, FRK, GPR137C, ZNF419, EPPIN, SLC4A8, CYSLTR1, ZNF667, OPRM1, PPP5D1P, UNC80, CYP46A1, TNFRSF9, XRCC2, RPAP2, SPATA6L, SFXN2, CCDC169, FAM221A, ZNF774, ZYG11A, GLB1L3, ZNF793, UNC13C, CTCFL,
POTEC, CYP1A2, HELB, HTN3, ZNF383, RAD51D, SLFN12L, AC008072.1, CACNG8, TTC34, MIPOL1, CACNB4, GTF2IP7, TPH2, C2orf92, DRC8, RP11-484L7.2, SCAND2P, KIAA2012, TRIM73, SLC36A2, PLEKHA5, WDR31, OPA3, ZNF713,
TSPAN10, RP11-58E21.1, MLANA, SCRG1, ADAMTS16, CASP14, AL023806.1, CIMIP5, TMPRSS11B, EYS, ZNF37A, ZNF780A, FRRS1L, ZNF726, ZNF225, TMEM116, POU5F2, KCNG4, TMEM78, ZNF99, STK33, CFAP92, C2CD3, CDKL5, CFAP107,
PUS7L, NXNL2, HTRA4, LINC02898, CSPG4P12, ARHGAP22, TRAPPC3L, TMEM212, DNAL1, ST8SIA5, RP11-624J6.2, CEACAM22P, ZNF850, ZNF670-ZNF695, TIGD1, GRM6, CRPPA, CTD-2554C21.2, AP006285.1, AP006285.2, ZFP14, NTRK3, RP11-586D19.1, MORC4, ASPA,
OR7D2, RHD, CRX, ZNF480, SLC19A4P, C8orf34, RP11-111M22.2, BSND, ZNF8, ORAI2, TPTE2P2, MAGI2, ZNF506, KCNV1, RGSL1, P2RX5-TAX1BP3, AKR1B15, CPAMD8, AP003068.18, SLITRK5, ZNF826P, PGBD2, CHRNB4, NEK5, PLEKHA1,
GNRHR2, A2ML1, BEND2, ARHGAP28, GLIPR1L2, ZNF716, SLC4A5, RBM22P2, ANKRD20A19P, FBXW12, ZNF471, SZT2, IDO2, SLC16A10, ZNF333, ZNF426, ATP6V0A2, ACOXL, VWA5B1, IQCF3, SV2B, RP11-386I23.1, TEX9, ANKLE1, CA5B,
CFLAR, OR11A1, ARL10, KAT7, DRAXIN, SLC9A4, ZNF101, TP63, CCDC38, TRIM72, FBXO48, NEDD4, ZBTB8A, CEP89, RP11-77H9.1, WHAMMP3, AACS, ZNF542P, TEX35, TERB1, ZNF554, EFCAB12, ADCY2, ORC6, ZNF431,
RIPPLY3, NEGR1, MAS1, NWD1, SCART1, SLC36A3, CCDC144BP, ZNF626, FAM186A, NOS2P3, KIN, XKR5, DMC1, ASB18, CNR2, ODF2L, WHAMMP2, METTL8, NME7, KRTAP9-6, CFAP97D1, GPALPP1, AC009060.1, AC008132.13, RBM28

Transcription factor: ZNF445 (zinc finger protein 445)
